Organism: Homo sapiens
Source: Harmonizome dataset GO Biological Process Annotations 2025
Set type: biological process
Association: gene-biological process associations from curated gene annotations
Measurement: association by literature curation

Genes (12):
KCNJ3 KCNJ2 YWHAE KCNQ1 ATP1B1 KCNE1 ATP1A4 KCNJ5 KCNH6 KCND3 KCNIP2 KCNH2

Gene list: cardiac muscle cell membrane repolarization
Link: http://amigo.geneontology.org/amigo/term/GO:0099622
